Relations of Homo sapiens GABRP in curated interaction databases, through Pathway Commons

GABRP interacts with RIGI (BioGRID) [PMID 32513696].